Organism: Danio rerio
Source: Alliance of Genome Resources disease annotations
Evidence codes: IEA electronic annotation

Associated genes (1):
- mcm6 (minichromosome maintenance complex component 6): implicated via orthology, IEA based on MCM6 (Hsa)

Disease: lactose intolerance
A carbohydrate metabolic disorder that is characterized by the impaired ability to digest lactose.
Identifier: DOID:10604
Synonyms: alactasia; Dairy Product Intolerance; Hypolactasia; Lactose Malabsorption; LM - lactose malabsorption; milk sugar intolerance
Parent terms: is a carbohydrate metabolic disorder; is a Malabsorption Syndromes
